Organism: Homo sapiens
Source: Rat Genome Database disease ontology annotations
Evidence codes: EXP inferred from experiment; IAGP association of genotype and phenotype; ISS sequence or structural similarity

Genes annotated directly (2):
- NSD1 (nuclear receptor binding SET domain protein 1): IAGP from ClinVar PMID:25741868
- SIX3 (SIX homeobox 3): EXP from CTD; IAGP from ClinVar; IAGP from OMIM; 9 more

Disease: holoprosencephaly 2
A holoprosencephaly that has material basis in mutation in the homeobox-containing SIX3 gene on chromosome 2p21.
Identifier: DOID:0110872
Synonyms: HPE2
Parent terms: is a autosomal dominant disease; is a holoprosencephaly
